GO term: trimethyllysine dioxygenase activity
Species: Candida tropicalis MYA-3404
Database: Gene Ontology annotations
Description: Catalysis of the reaction: 2-oxoglutarate + N(6),N(6),N(6)-trimethyl-L-lysine + O2 = 3-hydroxy-N(6),N(6),N(6)-trimethyl-L-lysine + CO2 + succinate.
Identifier: GO:0050353
Parent terms: is a 2-oxoglutarate-dependent dioxygenase activity
Aspect: molecular function
Evidence codes: IEA electronic annotation

Genes annotated directly (1):
- CTRG_05994 (uncharacterized protein): enables, IEA
